# inositol 1,3,4,5 tetrakisphosphate binding

Organism: Macaca mulatta
Source: Gene Ontology annotations
Aspect: molecular function
Evidence codes: IBA biological aspect of ancestor; IEA electronic annotation

Binding to inositol 1,3,4,5 tetrakisphosphate.

Genes annotated directly (3):
- ADAP2 (ArfGAP with dual PH domains 2): enables, IEA
- ASTN2 (astrotactin 2): enables, IBA; IEA
- ADAP1 (ArfGAP with dual PH domains 1): enables, IEA

Identifier: GO:0043533
Synonyms: InsP4 binding; IP4 binding
Parent terms: is a anion binding; is a alcohol binding
